Organism: Homo sapiens
Source: Enrichr library Rummagene signatures
Set type: gene sets mined from supplementary tables of open-access papers
Resource: https://rummagene.com/

Labelled down (42):
HGS HIF1A HMGA1 HSF1 INHA INPPL1 MKNK2 MRTFA NME1-NME2 NME2 NME2P1 NOS1 NPAS2 OTUD7B OTX1 PIM1 PINK1 PIWIL2 PLA2G1B PRDM16 PSMB10 PSMD3 RAF1 RBM39 RBPJ
RFX5 RPLP0 RPLP0P6 RPS2 SALL2 SAMHD1 SHC1 SMARCD2 SRCAP TARBP2 TET3 TRIB1 TRIM31 WDR77 ZBTB16 ZFHX3 ZNF710

Gene set: PMC6547541-13059 2019 1713 MOESM2 ESM.xlsx-Deg DN-Unnamed 25
Study: PMC6547541
